Organism: Homo sapiens
Source: Harmonizome dataset TISSUES Text-mining Tissue Protein Expression Evidence Scores
Set type: tissue
Association: protein-tissue associations from automated text-mining of biomedical literature
Measurement: association by text-mining

Genes (87):
GUSB, FBP1, TAP2, CALML3, RSPH1, SLC25A31, SERTAD1, MTERF1, ELF2, EXOC7, DEFA1B, IDI1, DEFA1, MATK, PLAGL2, TRPC4AP, TRIM47, AXIN2, BEAN1, UBE2S, CNTN2, HMGA1, GDF15, GPAM, CIRBP,
FAU, LCN1, CHIA, NPW, NBPF8, PFN1, LOX, MBNL1, HMGB2, ACO1, DDB1, ACSL1, ME1, MYB, COASY, NKX2-5, TAPBP, CGA, PAOX, NR0B2, NPTXR, USF2, NBPF10, HMGCR, KLHL27,
TMEM11, ERCC2, CYCS, PNPLA2, TPI1, LAX1, PFN4, TPM3, ZKSCAN7, PTPN11, CPB1, PFN2, MNX1, PI3, HSD11B1, OLR1, CHEK1, H4C2, H4C1, H4C6, H4C3, H4C5, H4C4, H4C12, H4C11,
H4C15, H4C8, H4C9, H4C14, H4C13, H4C16, MECOM, KLF10, AOC3, H2AC20, H2AC19, H2AC18

Gene set: calyx
The usually green outer whorl of a flower consisting of sepals. (BRENDA Tissue and Enzyme Source Ontology, BTO_0000169)
